# GOBP_POSITIVE_REGULATION_OF_SECRETION

Organism: Mus musculus
Source: MSigDB 2026.2.Mm, GO biological process

positive regulation of secretion

Members (447):
A1cf, Aacs, Abat, Abcb11, Abcc8, Abcg1, Acsl3, Acsl4, Acvr2a, Adam9, Adcy8, Adcyap1, Adora1, Adora2a, Adora2b, Adora3, Agt, Aimp1, Aldoa, Alox12b, Ang, Ang2, Ang4, Ang5, Ang6,
Ankrd1, Anxa2, Ap1g1, Apbb1, Apbb3, Apln, Aqp1, Arf1, Arf6, Arhgef7, Arrb1, Atg5, Atg7, Atp13a2, Avp, Avpr1a, Avpr1b, Bad, Baiap3, Bcl2l1, Bglap, Bglap2, Blk, Bmp2, Bmp6,
Bsg, C1qtnf1, C1qtnf12, C1qtnf3, C2cd2l, Cacna1b, Cacna1c, Cacna1d, Cacna1e, Cacna1g, Cacna1h, Cacna1i, Cacna2d1, Cacng4, Cadps, Cadps2, Camk2n1, Camp, Capn10, Cartpt, Cask, Casr, Cck, Cckar, Cckbr,
Cd160, Cd177, Cd2ap, Cd38, Cdk5, Cdk5r2, Chmp2a, Chrnb2, Clasp1, Clasp2, Clcf1, Cntf, Cpb2, Creb1, Crh, Crhr1, Crhr2, Cxcl12, Cyba, Cyp19a1, Cyp27b1, Cyp2j5, Cyp4f15, Dab2, Dnm1l,
Doc2a, Doc2b, Doc2g, Dpysl2, Drd2, Dtnbp1, Dynll1, Ecrg4, Edn1, Edn2, Edn3, Efna5, Egfr, Ep300, Exoc2, Exph5, F2rl1, Fcer1a, Fcer1g, Ffar1, Ffar4, Fga, Fgb, Fgfr1, Fgfr4,
Fgg, Fgr, Foxl2, Frmd4a, Fto, Gab2, Gabbr1, Gal, Galr1, Gata1, Gata2, Gcg, Gck, Ghrh, Ghrhr, Ghrl, Gip, Gipr, Gja1, Glp1r, Glrx, Glud1, Glul, Gm28040, Gnaq,
Gnas, Golph3, Golph3l, Gper1, Gpld1, Gpr158, Gpr27, Gpr39, Gpr68, Gprc6a, Grik1, Grin2b, Grk2, Grm5, Grp, Hcar2, Hcfc1, Hfe, Hgs, Hif1a, Hnf1a, Hrh3, Htr2c, Htr6, Hyal3,
Ier3ip1, Igf1, Ighe, Ighm, Il13, Il1a, Il1b, Il4, Il4ra, Ildr1, Inhbb, Ins1, Ins2, Irs1, Irs2, Isl1, Itgam, Itgb2, Itgb2l, Itsn1, Jak2, Kcnb1, Kcnn4, Kif5b, Kiss1r,
Kmo, Lamp1, Lep, Lepr, Lgals3, Lif, Lrp1, Lrrc8a, Lypd10, Lypd11, Map1lc3b, Map2k6, Mapk9, Mc5r, Mcu, Mfn2, Micu3, Mif, Mlxipl, Mmp13, Mpc2, Mrgpre, Ms4a2, Myb, Myh10,
Myh9, Myo18a, Myo5b, Myom1, Myrip, Nadk, Ncoa6, Ncs1, Negr1, Nell2, Neurod1, Nkx3-1, Nkx6-1, Nlgn1, Nlgn2, Nmb, Nmu, Nnat, Npr3, Nr0b2, Nr1h2, Nr1h4, Nr3c1, Ntsr1, Nucb2,
Oga, Oprk1, Or51e2, Osbp, Oxct1, Oxt, Oxtr, P2rx7, P2ry1, P2ry2, Pard6a, Pck2, Pcp4, Pcsk1, Pdcd6ip, Pdx1, Pex5l, Pfkfb1, Pfkfb2, Pfkm, Pink1, Pla2g10, Pla2g3, Pla2g4a, Pla2g6,
Pla2r1, Plcd1, Pld2, Pmch, Pofut3, Pofut4, Ppard, Pparg, Ppia, Ppid, Ppp3ca, Ppp3cb, Prkca, Prkce, Prkcq, Prkd1, Prkn, Prl, Prl2a1, Prl2b1, Prl2c1, Prl2c2, Prl2c3, Prl2c5, Prl3b1,
Prl3c1, Prl3d1, Prl3d2, Prl4a1, Prl5a1, Prl6a1, Prl7a1, Prl7a2, Prl7b1, Prl7c1, Prl7d1, Prl8a6, Prl8a8, Prl8a9, Psmd9, Ptafr, Ptger2, Ptger3, Ptger4, Ptges, Ptgs2, Ptpn11, Ptpn23, Rab15, Rab27a,
Rab27b, Rab2b, Rab34, Rab3a, Rab3d, Rab3gap1, Rab5a, Rab7, Rab8b, Rab9, Rac1, Rapgef4, Rasl10b, Rbp4, Retn, Rfx6, Rgcc, Rhbdd1, Rph3a, Rph3al, Rtn4, Rufy4, Runx1, S100a10, S100a8,
S100a9, Scamp5, Sct, Sdc1, Sdc4, Sdcbp, Sec24a, Selenot, Serp1, Siglech, Sirt1, Sirt3, Sirt6, Slc12a2, Slc18a1, Slc18a3, Slc25a12, Slc2a2, Slc30a8, Slc4a8, Slc6a1, Slc6a4, Smad4, Smpd3, Snap25,
Snca, Snf8, Snx4, Sox11, Sox4, Sphk1, Sphk2, Spp1, Sstr4, Stam, Stx1a, Stx1b, Stx4a, Stxbp1, Stxbp2, Stxbp5, Stxbp5l, Sybu, Syk, Syt1, Syt10, Syt4, Syt7, Syt9, Sytl2,
Sytl4, Tac1, Tac4, Tacr1, Tacr2, Tacr3, Tardbp, Tcf7l2, Tfr2, Tgfb1, Tgfb2, Tgfb3, Tlr2, Tlr4, Tm7sf3, Tmed10, Tmem132a, Tmem181a, Tmf1, Tnfrsf11a, Tnfsf11, Trem2, Trh, Trpa1, Trpm2,
Trpm4, Trpm5, Trpv1, Tsg101, Ttn, Tunar, Ucn, Ucn3, Unc13a, Unc13b, Unc13d, Vamp8, Vdr, Vegfc, Vps35, Vps4a, Vps4b, Vsnl1, Wls, Xbp1, Zfp384, Zp3

Exact source: GO:0051047
